Organism: Drosophila melanogaster
Source: Gene Ontology annotations
Aspect: cellular component
Evidence codes: IBA biological aspect of ancestor; IEA electronic annotation; NAS non-traceable author statement

Genes annotated directly (3):
- Scgalpha: part of, NAS PMID:11018515; IEA; IBA
- Scgbeta: part of, NAS PMID:11018515; IEA; IBA
- Scgdelta: part of, NAS PMID:11018515; IEA

GO term: sarcoglycan complex
A protein complex formed of four sarcoglycans plus sarcospan; there are six known sarcoglycans: alpha-, beta-, gamma-, delta-, epsilon- and zeta-sarcoglycan; all are N-glycosylated single-pass transmembrane proteins. The sarcoglycan-sarcospan complex is a subcomplex of the dystrophin glycoprotein complex, and is fixed to the dystrophin axis by a lateral association with the dystroglycan complex.
Identifier: GO:0016012
Synonyms: sarcoglycan-sarcospan complex
Parent terms: is a plasma membrane protein complex; part of dystroglycan complex
